exo-alpha-sialidase activity
Xenopus laevis, Gene Ontology annotations

Catalysis of the hydrolysis of alpha-(2->3)-, alpha-(2->6)-, alpha-(2->8)-glycosidic linkages of terminal sialic residues in oligosaccharides, glycoproteins, glycolipids, colominic acid and synthetic substrates.

Identifier: GO:0004308
Parent terms: is a alpha-sialidase activity
Aspect: molecular function
Evidence codes: IEA electronic annotation

Genes annotated directly (3):
- neu1.L (neuraminidase 1 (lysosomal sialidase) L homeolog): enables, IEA
- neu3.3.L (neuraminidase 3 (membrane sialidase) gene 3 L homeolog): enables, IEA
- neu4.S (neuraminidase 4 (sialidase) S homeolog): enables, IEA
